Organism: Rattus norvegicus
Source: Gene Ontology annotations
Aspect: molecular function
Evidence codes: IEA electronic annotation; ISO sequence orthology; ISS sequence or structural similarity

Genes annotated directly (1):
- Hdac10: enables, IEA; ISS; ISO

GO term: acetylputrescine deacetylase activity
Catalysis of the reaction: N-acetylputrescine + H2O = acetate + putrescine.
Identifier: GO:0047609
Parent terms: is a hydrolase activity, acting on carbon-nitrogen (but not peptide) bonds, in linear amides; is a deacetylase activity
